Organism: Homo sapiens
Source: Harmonizome
Sets of proteins targeted by drugs by data aggregation

TRIOXSALEN: CYP1A2, CYP3A4
IMPROMIDINE: HRH2, HRH4, HRH3, HRH1
MESNA: MAPT
GARCINOL: STAT1, EP300, KAT2B
  A monoterpenoid that has formula C38H50O6. (Chemical Entities of Biological Interest Ontology, CHEBI_5276)
GIMERACIL: DPYD
TRIMEGESTONE: PGR
PHYSOSTIGMINE SALICYLATE: ACHE
  An azaheterocycle salicylate salt that has formula C22H27N3O5. (Chemical Entities of Biological Interest Ontology, CHEBI_48883)
SINIGRIN: TAS2R38, TAS2R16
  An alkenylglucosinolic acid that consists of 1-thio-beta-D-glucopyranose having a 4-[(sulfooxy)imino]but-1-en-4-yl group attached to the anomeric sulfur. (Chemical Entities of Biological Interest Ontology, CHEBI_79317)
HMR-1556: KCNQ1
AMIFOSTINE ANHYDROUS: SMAD2, GSR, ALPG, TGFB1, MYC
ANTIMYCIN A: HSD17B10, TP53, NFE2L2
  A nine-membered bis-lactone having methyl substituents at the 2- and 6-positions, an n-hexyl substituent at the 8-position, an acyloxy substituent at the 7-position and an aroylamido substituent at the 3-position. It is produced by Streptomyces bacteria and has found commercial use as a fish poison. (Chemical Entities of Biological Interest Ontology, CHEBI_22584)
LIAROZOLE: CYP26A1, ITGAM, CYP19A1
SB 699551: HTR5A
ML364: USP2
ANCITABINE: NFE2L2
  An organic heterotricyclic compound resulting from the formal condensation of the oxo group of cytidine to the 2' position with loss of water to give the corresponding cyclic ether. A prodrug, it is metabolised to the antineoplastic agent cytarabine, so is used to maintain a more constant antineoplastic action. (Chemical Entities of Biological Interest Ontology, CHEBI_74838)
PERFOSFAMIDE: DHFR, TGM2, MMP2, GSTP1, IL2, CSF2
S-METOLACHLOR: NFE2L2
EPOETIN DELTA: EPOR
TRETAZICAR: NFE2L2
HWL-088: FFAR1
NPS 2143: CASR, KCNH2
BENOXINATE: XK, SCN10A, CYP1A2, CYP2D6
JNJ-65234637: BCL6
PURMORPHAMINE: SMO
  Purine substituted at C-2 by a 1-naphthyloxy group, at C-4 by a 4-morpholinophenylamino group, and at N-9 by a cyclohexyl group. (Chemical Entities of Biological Interest Ontology, CHEBI_63053)
IHMT-MST1-58: STK4
4-HYDROXYCYCLOPHOSPHAMIDE: CYP3A5
  A phosphorodiamide that consists of 2-amino-1,3,2-oxazaphosphinan-4-ol 2-oxide having two 2-chloroethyl groups attached to the exocyclic nitrogen. (Chemical Entities of Biological Interest Ontology, CHEBI_1864)
TESTOSTERONE ENANTHATE: CYP19A1, AR
  An enanthate ester that has formula C26H40O3. (Chemical Entities of Biological Interest Ontology, CHEBI_9464)
MEPIRODIPINE: CACNA1F, CACNA1D, CACNA1S, CACNA1C
MAFOSFAMIDE: FCGR3B, MGMT, IL1B, FCGR3A
S-(-)CPP: CLCN1

Collection: DGIdb Drug Targets 2026
